AF-1 domain binding
Gallus gallus, Gene Ontology annotations

Binding to an AF-1 protein domain, a ligand-independent transactivation domain which is required for the full transcriptional activity of the receptor.

Identifier: GO:0050683
Parent terms: is a protein domain specific binding
Aspect: molecular function
Evidence codes: IEA electronic annotation

Genes annotated directly (1):
- HEYL (hes related family bHLH transcription factor with YRPW motif like): enables, IEA
